FOXO4 (forkhead box O4)
Homo sapiens, LncTarD

Positively regulated targets (1):
- PVT1 (Pvt1 oncogene): Ovarian cancer, transcriptional regulation, cell proliferation(+);cell viability(+);metabolic process(+); PMID 31222482
